# proline import across plasma membrane

Organism: Macaca mulatta
Source: Gene Ontology annotations
Aspect: biological process
Evidence codes: IEA electronic annotation

The directed movement of proline from outside of a cell into the cytoplasmic compartment.

Genes annotated directly (1):
- SLC6A20 (solute carrier family 6 member 20): involved in, IEA

Identifier: GO:1905647
Synonyms: proline import into cell
Parent terms: is a proline transmembrane transport; is a amino acid import across plasma membrane
Child terms with annotated genes: L-proline import across plasma membrane (1)
